Gene list: dorsomedial tegmental nucleus
Species: Mus musculus
Database: Enrichr library Allen Brain Atlas
Set type: genes expressed above or below the brain average in a brain structure
Resource: http://www.brain-map.org/

Up-regulated or higher (301):
Mobp, Parn, M6pr, Plac8, Sema6a, Chrac1, Usp49, Kcnh8, Kif26a, Pkd2l1, Tpcn2, Galntl5, Gcsh, Fgfr4, Dand5, OR2T8, Armcx6, Lat, Vegfd, Fam162a, Serpinb7, Slc7a13, Slc6a4, Nsrp1, Aktip,
TAS2R7, Slc17a8, Gphn, Hpf1, Tbx21, Med31, LOC730159, Traf5, Pla2g4c, Rpe65, Srpx, Lgr4, C10ORF10, Capza3, Slc36a4, Ripk1, Abhd10, Zfp276, Fn3k, ADH1C, Osgin2, Pgm3, Polr3k, Asb14, Krt16,
Crat, Krtcap2, Chrna5, Snx6, Slc23a3, Nodal, Isca2, Gp1bb, Hdac6, Pdgfrl, Art3, Mettl15, Pcp2, Otor, Cyyr1, C1qtnf7, Asf1a, Crip3, Mrpl35, Snrpd3, Fan1, Fam78b, Slc22a3, P2rx5, Il20,
Ca13, Atp8b1, Copb2, Pdlim2, Selenop, Otp, Nbas, Ntrk1, Zscan29, Lrrc46, Rln3, Insig1, Hmx1, Map4k2, Pax7, Clcn5, C4ORF19, Fgd5, Cstb, Taf9b, Sec24a, Cd180, Cct8, Bcl9, Gjb1,
Ripk2, Arhgef15, Lhfpl3, S100b, Egflam, Tgfbr1, Clec5a, Nmral1, Ndufb5, Ptpn7, Ugt8a, Tph2, Exosc4, Micall2, Tmem165, Maob, Adipor2, Smarca5, Rab30, Pfkfb2, Cd83, Nbeal2, Prkra, Spry3, Gstm1,
Asb1, Anln, Atad3a, Sycp2, Sgo1, Gabpa, Rnf222, Daam2, Tgif1, Elovl1, Spg7, Msgn1, Glra2, Cyp2s1, C14ORF119, Rsph14, Slc10a4, Nsun4, Trim66, Lipt2, Gfral, Ddx3x, Ccdc121, Tmem61, Prodh2,
Lrrc69, Pbld1, Esyt1, Nol7, KIAA1715, Hoxc5, Syt6, Lhx5, NAT6, Rasgrp3, Ccl28, Cndp1, Fam124b, Mkks, Fabp1, Fibin, Tll1, Hexd, Fa2h, Cys1, Ermp1, Slc38a4, Krt4, Corin, Ankrd55,
Odf4, Psmg2, Pptc7, Pepd, Rnf111, ZNF275, Nde1, Spag4, Tbc1d8b, Serpinf1, Spsb1, Tsc1, Arrdc5, Gprc5c, Pafah1b3, Cd82, Slc6a9, Ftmt, Prss56, Galm, Nmb, Nxph4, Or1n2, Ppcs, Agr3,
Agpat3, Bbs5, Rassf1, Tpo, Plin3, En1, Cdc50b, Gucy2f, Mid1, Mapk15, Yars1, Crppa, Nenf, Or56a3, Klf1, C1qb, Zfx, Tmtc3, Tonsl, Steap4, Dguok, Dennd2c, Gata5, Scrib, Pnoc,
Tmem63a, Sc5d, Them4, Slc6a2, Usp39, Cdh8, Grk2, Pgghg, Gk5, Plch1, Nudt16l1, Emx2, Nacc1, Aard, St8sia4, Gab1, Csgalnact2, Plekhg3, Rbm27, Snap29, Nudt21, Orai1, Esrrb, C16ORF86, Cgref1,
C2ORF72, Impg1, Nr1h4, Apobr, Phox2a, Aspa, Dctn4, Tmem192, Dtd1, Glb1, Noc3l, Tjp3, Pdcd5, Uaca, Rpgrip1l, Igsf10, Gpr37, Dbh, Ucn, Vsx2, Ankrd24, Crebl2, Gp2, Slc18a2, Ddt,
Cog5, Wee1, Tbxas1, Clec12b, Agrn, Fndc8, Tff3, Optn, Pbx3, Myom3, Erc1, Idh1, Msto1, Bloc1s1, Slc16a9, Plod2, Zfp628, Lctl, Amtn, Tshr, Hapln2, Pggt1b, Crybg2, Nsfl1c, Trim7,
Kdm5d

Down-regulated or lower (300):
Zpld1, Lca5l, ZNF705A, Mcoln2, Lsm1, Vax1, Cldnd2, Zic4, Tram1, Lum, Ly6g6d, Nod2, Plek, TAS2R10, Calml4, Zcchc24, Ankrd23, Dmrt1, Nup50, Bhlha9, C7ORF31, Slc7a11, Serpinb9, Tesk2, Ovca2,
Cnksr1, Hrh2, Sost, C2ORF50, Kcnk5, Pwp1, Trib1, Spint1, ZNF7, Tmem164, Med25, Kmo, Aif1, Icos, Ccdc154, Plekhf1, Garin5b, Hbegf, Axin2, Fcrl1, Ankrd22, Icam5, Pla2g15, Tinagl1, Vwa3b,
Eif4ebp2, Rtl3, APOBEC3B, Slc39a8, Zfp467, Haus7, Lrp10, Il17ra, Arhgap45, Trh, Pkn2, C19ORF25, Dbf4, Slc17a7, Fhad1, Nemp1, Anpep, Il18, Zfp608, Tdrd6, Rgs9bp, Klkb1, Wfdc9, Asrgl1, ZNF14,
Tmem37, Syngr4, Il36b, CALML5, Coq8b, Jund, Sypl2, Xpa, Il5, Serinc4, Trim45, Spata2l, Asb17, Or51f2, Pde6a, Zscan5b, Pcdhgb6, Tnfaip8l1, Dlx4, Grin3b, Dcaf1, Pla2g3, Zp2, Pou1f1, Crb2,
Fam20a, Ninj2, Mesp1, Cfd, Krcc1, Crygb, Col7a1, Ube2w, Fmo2, Atp4b, Pcdhgb2, Plpp2, Ms4a3, KIAA2022, Cbx2, Hpd, Arhgap30, Reg3g, Fgf3, Dnajc3, Adgrf4, Tnfrsf1a, Tomm40, Il17rd, Rab17,
C14ORF79, Prss46, Nadsyn1, Pip, Ect2, Mfap5, Scamp2, Fstl4, Yipf7, Hormad2, Them5, Arhgef26, Xrcc2, Cav3, G6pc2, Serpinb2, Sh3bp2, ZNF208, Oxgr1, Mpzl2, Ift54, Tbx10, Rptn, Haus1, Rfc4,
Mat1a, SI, Rp1l1, C5ORF28, Tmem114, Serpina5, Csad, Zmynd10, Ano7, Commd1, C1ORF210, Strc, Zbtb37, Nrap, Tm9sf1, Tmem202, Fndc7, Jam2, C1qtnf2, Lrrk2, Rangrf, Spata1, Gfi1, Msc, Aadacl4,
Tlcd4, Clec4a2, Lect2, Tubal3, Txnl4b, Tbc1d10a, Itgb3bp, Col23a1, Faim, Dctpp1, C4ORF47, Rpl27, Gna15, Cib4, C11ORF68, Slc44a4, Mtnr1b, Glipr2, Krt1, Gdf3, Mgst1, Rab3d, Il31ra, Foxi3, Eef2kmt,
Nat14, Il1rl1, Igfbp1, Ky, Fblim1, Unk, Plscr1, Or10a2, LOC728763, Dscc1, Xrcc4, OR3A3, Slc30a1, Hycc1, Rccd1, Klf15, Ldlrad3, Nek11, Sgce, Rcn3, Dydc1, Slc15a2, Foxl1, Mc1r, Lcn8,
Acot12, Htr6, Prdx6, Cwf19l1, Parp9, Ints9, Scgb1a1, Afp, Pcdhgb5, ZNF613, Gpr15, OR1I1, Klf8, Mmp13, Nsmce4a, Mfap2, Polr2h, C1qtnf3, Ccdc73, Cpa4, Olah, Ppef2, Lsm2, Derl2, Krt15,
Cxcl17, Itih1, Pik3r6, Dhx33, Kctd13, Ticam1, Adamts13, Amhr2, Hyal4, Apof, Kiss1, Col4a3, Slc23a1, Tmem196, Cryz, Tep1, Exoc3l2, Popdc1, Cdk20, Abca12, Slc30a8, Adam20, Mtx1, Fam110a, Ace2,
Il36g, Itga8, Osmr, Tekt3, Cd109, Rpl37, Card11, Erlec1, Tktl2, LOC728637, Psmb8, Fbxo6, Ero1b, Coro1a, Rgs20, Saxo2, Egln3, Rbp3, Gpr33, Zdhhc6, Chst9, Slc9a3, Pah, Ccdc7a, Nkd1
